Infantile cerebral and cerebellar atrophy with postnatal progressive microcephaly ORPHA:402364
Homo sapiens, Enrichr library Orphanet Augmented 2021

Set type: genes associated with a disease
Resource: http://www.orphadata.org/

Genes (101):
RAPGEF6 ZNF674 ZNF567 CEP76 LINS1 ZNF136 MTF2 TAF1D SLC60A2 CHORDC1 PPHLN1 CEP295 TRA2B ZCCHC4 DDX52 THUMPD1 RBM39 CRLF3 NAA16 TRDMT1 SRFBP1 SBNO1 DIS3 MCPH1 SMCHD1
DCLRE1C CNOT2 CTDSPL2 EPC1 AQR WAPL INTS6 AFG2A DNTTIP2 ZNF124 SDE2 ZNF430 SMC5 BMS1P4 THAP6 UTP6 ZNF431 SLC30A7 TYW5 MTBP GDAP2 ZNF639 CEP135 ZNF675 TRNT1
ZNF543 NPAT PAPOLG FAM76B ZNF527 ZCCHC8 CDKAL1 ZNF451 RBM7 GVQW1 GMEB1 ZNF699 TGS1 MTO1 KIN ATAD2B SRSF10 DBR1 VTI1A KDM5A ZBTB35 MED6 PDE12 ZNF225 KIAA0586
ZNF557 TEX10 ZNF765 MED17 DR1 TOPORS ZBTB11 QTRT2 ZNF669 MCM9 G2E3 GABPB1 EDRF1 ZNF200 SMU1 ATP6V0A2 RBBP5 NAA25 MTPAP ZBTB24 ZNF644 HAUS3 SNIP1 ARID4B RSRC2
ZNF207
